# PCNA-p21 complex

Organism: Homo sapiens
Source: miEAA, miRPathDB GO Cellular component mature

microRNAs (1):
- hsa-miR-542-3p
